# E2f4 (E2F transcription factor 4) (part 1 of 3)

Organism: Mus musculus
Source: TFLink, small- and large-scale evidence

Targets (9442):
1110004F10Rik, 1500011B03Rik, 1700020L13Rik, 1700056E22Rik, 1700064H15Rik, 1810010H24Rik, 1810024B03Rik, 1810062G17Rik, 2010109A12Rik, 2210016L21Rik, 2210418O10Rik, 2310022A10Rik, 2310033P09Rik, 2310057M21Rik, 2410002F23Rik, 2610008E11Rik, 2610021A01Rik, 2610318N02Rik, 2700049A03Rik, 2810021J22Rik, 2810408A11Rik, 3110001I22Rik, 3110070M22Rik, 3300002I08Rik, 4930404H24Rik,
4930503L19Rik, 4930519P11Rik, 4930522L14Rik, 4930524J08Rik, 4930553M12Rik, 4930558K02Rik, 4933406P04Rik, 4933408J17Rik, 4933424G06Rik, 4933427D14Rik, 4933430I17Rik, 6430548M08Rik, 6430550D23Rik, 6820408C15Rik, 9030612E09Rik, 9130008F23Rik, 9130213A22Rik, 9430015G10Rik, 9530068E07Rik, 9930022D16Rik, A330017A19Rik, A430033K04Rik, A4galt, A730061H03Rik, A730071L15Rik,
A830005F24Rik, A930002H24Rik, A930004D18Rik, A930033H14Rik, AA474408, Aaas, Aacs, Aagab, Aak1, Aamdc, Aamp, Aar2, Aars1, Aars2, Aarsd1, Aasdh, Aasdhppt, Aatf, Abca1, Abca17, Abca2, Abca3, Abca5, Abca7, Abca8b,
Abcb10, Abcb1b, Abcb6, Abcb7, Abcb9, Abcc1, Abcc10, Abcc4, Abcc5, Abcd1, Abcd3, Abcd4, Abce1, Abcf2, Abcf3, Abcg2, Abhd10, Abhd11, Abhd12, Abhd13, Abhd15, Abhd17a, Abhd17b, Abhd17c, Abhd18,
Abhd2, Abhd4, Abhd5, Abhd8, Abi2, Abi3bp, Abitram, Abl1, Abl2, Ablim1, Ablim2, Abr, Abracl, Abraxas1, Abt1, Abtb1, Abtb2, Abtb3, Acaa1a, Acaa1b, Acaa2, Acaca, Acad10, Acad12, Acad8,
Acad9, Acadm, Acadsb, Acap2, Acap3, Acat1, Acat2, Acbd3, Acbd4, Acbd5, Acbd6, Accs, Acd, Acer2, Acer3, Ache, Acin1, Aco2, Acot13, Acot7, Acot9, Acox1, Acox3, Acp1, Acp2,
Acp6, Acsf2, Acsf3, Acsl1, Acsl3, Acsl4, Actb, Actc1, Actg1, Actl6a, Actn1, Actn3, Actn4, Actr10, Actr1a, Actr1b, Actr2, Actr3, Actr5, Actr6, Actr8, Actrt3, Acvr1, Acvr1b, Acvr2a,
Acvr2b, Acy1, Acy3, Acyp1, Ada, Adam10, Adam12, Adam15, Adam17, Adam22, Adam9, Adamts1, Adamts10, Adamts2, Adamts20, Adamts4, Adamts5, Adamts6, Adamts9, Adamtsl2, Adamtsl4, Adar, Adarb1, Adat1, Adat3,
Adck1, Adck2, Adck5, Adcy8, Adcy9, Add1, Add3, Adgra2, Adgra3, Adgre5, Adgrl1, Adgrl2, Adh5, Adh7, Adi1, Adipor1, Adipor2, Adk, Adnp2, Ado, Adora2a, Adora2b, Adpgk, Adprh, Adprm,
Adprs, Adra1b, Adrb1, Adrb2, Adrm1, Adsl, Adss2, Aebp2, Aen, Afap1, Afap1l2, Afdn, Aff1, Aff4, Afg1l, Afg2a, Afg3l1, Afg3l2, Afmid, Aftph, Aga, Agap1, Agap3, Agbl3, Agbl5,
Agfg1, Agfg2, Agk, Agl, Ago1, Ago2, Ago3, Agpat1, Agpat2, Agpat3, Agpat5, Agps, Agrn, Agrp, Agtpbp1, Agtrap, Ahctf1, Ahcy, Ahcyl1, Ahcyl2, Ahdc1, Ahi1, Ahsa1, Ahsa2, AI987944,
Aicda, Aida, Aifm1, Aim2, Aimp1, Aimp2, Aip, Airim, Ajuba, Ak2, Ak3, Ak6, Ak8, Ak9, Akain1, Akap1, Akap10, Akap11, Akap13, Akap7, Akap8, Akap8l, Akap9, Akip1, Akirin1,
Akirin2, Akna, Akr1a1, Akr1b1, Akr1c19, Akr7a5, Akt1s1, Akt2, Akt3, Aktip, Alad, Alas1, Alcam, Aldh16a1, Aldh18a1, Aldh1a3, Aldh1l2, Aldh3a2, Aldh4a1, Aldh6a1, Aldh7a1, Aldoa, Alg1, Alg10, Alg11,
Alg12, Alg13, Alg14, Alg3, Alg5, Alg6, Alg8, Alkbh2, Alkbh3, Alkbh4, Alkbh5, Alkbh6, Alkbh7, Alms1, Alox5ap, Aloxe3, Als2, Als2cl, Alyref, Alyref2, Amacr, Ambra1, Amd1, Amdhd1, Amdhd2,
Amer1, Amfr, Amigo1, Amigo3, Ammecr1, Ammecr1l, Amot, Amotl2, Ampd2, Amz2, Anapc1, Anapc10, Anapc11, Anapc13, Anapc15, Anapc16, Anapc2, Anapc4, Anapc5, Anapc7, Ang, Angel1, Angel2, Angptl2, Ank,
Ank1, Ank2, Ankef1, Ankfy1, Ankhd1, Ankib1, Ankle1, Ankle2, Ankmy2, Ankra2, Ankrd10, Ankrd12, Ankrd13a, Ankrd13c, Ankrd13d, Ankrd16, Ankrd17, Ankrd2, Ankrd23, Ankrd24, Ankrd26, Ankrd27, Ankrd28, Ankrd33b, Ankrd34a,
Ankrd35, Ankrd37, Ankrd39, Ankrd40, Ankrd42, Ankrd44, Ankrd45, Ankrd46, Ankrd50, Ankrd52, Ankrd54, Ankrd9, Anks6, Ankzf1, Anln, Ano10, Ano6, Ano8, Ano9, Anp32a, Anp32b, Anp32e, Antkmt, Antxr2, Anxa11,
Anxa5, Anxa6, Anxa7, Aox1, Aox4, Ap1ar, Ap1g1, Ap1g2, Ap1m1, Ap1s1, Ap1s2, Ap2a1, Ap2a2, Ap2b1, Ap2m1, Ap2s1, Ap3b1, Ap3m1, Ap3m2, Ap3s1, Ap3s2, Ap4b1, Ap4e1, Ap4m1, Ap5b1,
Ap5m1, Ap5s1, Ap5z1, Apaf1, Apba1, Apbb2, Apbb3, Apc, Apcdd1, Apeh, Apex1, Apex2, Aph1a, Aph1b, Aph1c, Api5, Aplf, Aplp2, Apmap, Apobec1, Apobr, Apoh, Apoo, Apool, App,
Appbp2, Appl1, Appl2, Aprt, Aptx, Aqr, Araf, Arap1, Arb2a, Arc, Arcn1, Areg, Arel1, Arf1, Arf2, Arf3, Arf4, Arf5, Arf6, Arfgap1, Arfgap2, Arfgap3, Arfgef1, Arfgef2, Arfip1,
Arfrp1, Arglu1, Arhgap1, Arhgap10, Arhgap11a, Arhgap12, Arhgap17, Arhgap18, Arhgap19, Arhgap20, Arhgap21, Arhgap22, Arhgap23, Arhgap24, Arhgap26, Arhgap27, Arhgap29, Arhgap31, Arhgap33, Arhgap35, Arhgap39, Arhgap4, Arhgap42, Arhgdia, Arhgdib,
Arhgdig, Arhgef1, Arhgef10, Arhgef11, Arhgef12, Arhgef17, Arhgef18, Arhgef2, Arhgef25, Arhgef39, Arhgef40, Arhgef5, Arhgef7, Arhgef9, Arid1a, Arid1b, Arid2, Arid3a, Arid3b, Arid4a, Arid4b, Arid5a, Arid5b, Arih1, Ark2n,
Arl1, Arl10, Arl13b, Arl14ep, Arl15, Arl16, Arl2, Arl2bp, Arl3, Arl4a, Arl4c, Arl4d, Arl5a, Arl5b, Arl6, Arl6ip1, Arl6ip4, Arl6ip5, Arl6ip6, Arl8a, Arl8b, Armc1, Armc10, Armc2, Armc5,
Armc6, Armc7, Armc8, Armc9, Armcx4, Armh1, Armh3, Arnt, Arpc1a, Arpc1b, Arpc2, Arpc3, Arpc4, Arpc5, Arpc5l, Arpp19, Arrb1, Arrdc1, Arrdc2, Arrdc3, Arrdc4, Arsb, Arsk, Arv1, Asap1,
Asap2, Asap3, Asb1, Asb15, Asb3, Asb6, Asb7, Asb8, Ascc1, Ascc2, Ascc3, Asf1a, Asf1b, Ash1l, Ash2l, Asns, Asnsd1, Aspg, Asph, Asphd1, Aspm, Aspscr1, Asrgl1, Ass1, Aste1,
Asxl1, Asxl2, Atad1, Atad2, Atad2b, Atad3a, Atad5, Ate1, Atf1, Atf2, Atf3, Atf4, Atf5, Atf6, Atf7, Atf7ip, Atf7ip2, Atg10, Atg101, Atg12, Atg13, Atg14, Atg16l1, Atg16l2, Atg2a,
Atg2b, Atg3, Atg4b, Atg4c, Atg4d, Atg5, Atg7, Atg9a, Atic, Atl1, Atl2, Atl3, Atm, Atmin, Atn1, Atosa, Atosb, Atox1, Atp10a, Atp10d, Atp11a, Atp11b, Atp11c, Atp13a1, Atp13a2,
Atp13a3, Atp1a1, Atp1b3, Atp23, Atp2a2, Atp2b1, Atp2b4, Atp2c1, Atp5f1a, Atp5f1b, Atp5f1c, Atp5f1d, Atp5f1e, Atp5if1, Atp5mc1, Atp5mc2, Atp5mc3, Atp5me, Atp5mf, Atp5mg, Atp5mj, Atp5mk, Atp5pb, Atp5pd, Atp5pf,
Atp5po, Atp6ap1, Atp6ap2, Atp6v0a1, Atp6v0a2, Atp6v0b, Atp6v0c, Atp6v0d1, Atp6v0e, Atp6v1a, Atp6v1b2, Atp6v1c1, Atp6v1d, Atp6v1f, Atp6v1g1, Atp6v1h, Atp7a, Atp7b, Atp8a1, Atp8b2, Atp8b5, Atp9b, Atpaf1, Atpaf2, Atpsckmt,
Atr, Atraid, Atrip, Atrn, Atrnl1, Atrx, Atxn1l, Atxn2, Atxn2l, Atxn3, Atxn7, Atxn7l1, Atxn7l2, Atxn7l3, Atxn7l3b, AU040320, Auh, Aunip, Aup1, Aurka, Aurkaip1, Aurkb, Auts2, Avl9, Avpi1,
AW554918, Axdnd1, Axin1, Axin2, Axl, Azi2, Azin1, B230307C23Rik, B2m, B3galnt2, B3galt6, B3gat3, B3glct, B3gnt2, B4galnt1, B4galnt4, B4galt1, B4galt5, B4galt6, B4galt7, B4gat1, B930094E09Rik, B9d1, B9d2, Babam1,
Babam2, Bacc1, Bace1, Bach1, Bach2, Bad, Bag1, Bag3, Bag4, Bag5, Bahcc1, Bahd1, Baiap2, Bambi, Banf1, Banp, Bap1, Bard1, Basp1, Batf2, Bax, Baz1a, Baz1b, Baz2b, Bbc3,
Bbip1, Bbof1, Bbs10, Bbs4, Bbs5, Bbs7, Bbs9, Bbx, BC024978, BC049762, Bcam, Bcap29, Bcap31, Bcar1, Bcas2, Bcas3, Bcat1, Bcat2, Bccip, Bcdin3d, Bckdha, Bckdhb, Bckdk, Bcl10, Bcl2a1d,
Bcl2l1, Bcl2l11, Bcl2l12, Bcl3, Bcl6, Bcl7a, Bcl7b, Bcl7c, Bcl9, Bcl9l, Bclaf1, Bclaf3, Bcor, Bcorl1, Bcr, Bcs1l, Bdnf, Bdp1, Becn1, Bend6, Best1, Bet1, Bet1l, Bfar, Bhlhe40,
Bhlhe41, Bicc1, Bicd2, Bicdl1, Bin1, Birc2, Birc3, Birc5, Birc6, Blcap, Blm, Blmh, Bloc1s1, Bloc1s2, Bloc1s3, Bloc1s5, Bltp3b, Blvra, Blvrb, Blzf1, Bmal1, Bmf, Bmp2k, Bmpr1a, Bmpr2,
Bms1, Bmyc, Bnc2, Bnip1, Bnip2, Bnip3, Bnip3l, Bod1, Bod1l, Bok, Bola1, Bola2, Bola3, Bop1, Bora, Borcs5, Borcs6, Borcs8, Bpgm, Bphl, Bpifb1, Bpnt1, Braf, Brap, Brat1,
Brca1, Brca2, Brcc3, Brd1, Brd10, Brd3, Brd4, Brd7, Brd8, Brd9, Brf1, Brf2, Bri3, Bri3bp, Brip1, Brix1, Brk1, Brme1, Brms1, Brms1l, Brox, Brpf1, Bscl2, Bsg, Bsn,
Bst2, Btaf1, Btbd1, Btbd10, Btbd19, Btbd2, Btbd3, Btbd6, Btbd7, Btbd8, Btbd9, Btf3, Btf3l4, Btg1, Btg2, Btg3, Btrc, Bub1, Bub1b, Bub3, Bud13, Bud23, Bud31, Bysl, Bzw1,
Bzw2, C1d, C1galt1, C1galt1c1, C1ql1, C1ql4, C1qtnf5, C1qtnf6, C1rl, C2cd2, C2cd2l, C2cd3, C2cd5, C730034F03Rik, C8g, Ca13, Ca2, Ca5b, Ca7, Caap1, Cab39, Cab39l, Cabin1, Cables1, Cables2,
Cabp1, Cabyr, Cacfd1, Cachd1, Cacna1a, Cacna1g, Cacna1h, Cacnb3, Cactin, Cacul1, Cacybp, Cad, Cadm2, Cadm4, Cage1, Calcoco1, Calcr, Calcrl, Calhm2, Calm1, Calm2, Calm3, Calr, Calr3, Calu,
Camk1, Camk2d, Camk2n1, Camk2n2, Camkk2, Camkmt, Caml, Camsap1, Camsap2, Camta1, Cand1, Cand2, Cant1, Canx, Cap1, Capn1, Capn10, Capn15, Capn2, Capn7, Capns1, Caprin1, Caprin2, Capstert, Capza1,
Capza2, Capzb, Card10, Card19, Carf, Carhsp1, Carm1, Carmil1, Carnmt1, Cars1, Cars2, Cartpt, Casc3, Cask, Caskin2, Casp1, Casp2, Casp3, Casp7, Casp8, Casp8ap2, Casp9, Cast, Castor2, Cat,
Catsper2, Catspere2, Cav1, Cav2, Cavin1, Cavin3, Cbarp, Cbfa2t2, Cbfb, Cbl, Cblb, Cbll1, Cbln1, Cbln3, Cbr1, Cbr2, Cbr3, Cbs, Cbx1, Cbx2, Cbx4, Cbx5, Cbx6, Cbx8, Cby1,
Cc2d1a, Cc2d1b, Ccar1, Ccar2, Ccdc102a, Ccdc107, Ccdc122, Ccdc124, Ccdc126, Ccdc127, Ccdc134, Ccdc137, Ccdc138, Ccdc14, Ccdc141, Ccdc148, Ccdc15, Ccdc150, Ccdc157, Ccdc159, Ccdc162, Ccdc163, Ccdc167, Ccdc17, Ccdc171,
Ccdc174, Ccdc18, Ccdc181, Ccdc186, Ccdc191, Ccdc22, Ccdc25, Ccdc28a, Ccdc32, Ccdc34, Ccdc38, Ccdc40, Ccdc43, Ccdc47, Ccdc50, Ccdc51, Ccdc57, Ccdc59, Ccdc6, Ccdc61, Ccdc62, Ccdc66, Ccdc71, Ccdc71l, Ccdc73,
Ccdc74a, Ccdc77, Ccdc78, Ccdc82, Ccdc83, Ccdc85b, Ccdc85c, Ccdc86, Ccdc87, Ccdc88a, Ccdc88c, Ccdc9, Ccdc90b, Ccdc91, Ccdc92, Ccdc93, Ccdc97, Ccdc9b, Cchcr1, Ccl25, Ccl6, Ccl9, Ccm2, Ccn1, Ccn2,
Ccna1, Ccna2, Ccnb1, Ccnb2, Ccnc, Ccnd1, Ccnd3, Ccndbp1, Ccne1, Ccne2, Ccnf, Ccng2, Ccnh, Ccni, Ccnj, Ccnk, Ccnl1, Ccnl2, Ccno, Ccnq, Ccnt1, Ccnt2, Ccny, Ccnyl1, Ccp110,
Ccpg1, Ccrl2, Ccs, Ccsap, Ccser1, Ccser2, Cct2, Cct3, Cct4, Cct5, Cct6b, Cct7, Cct8, Ccz1, Cd109, Cd151, Cd164, Cd2ap, Cd2bp2, Cd44, Cd46, Cd47, Cd48, Cd63, Cd68,
Cd72, Cd81, Cd9, Cd99l2, Cda, Cdan1, Cdc123, Cdc14a, Cdc14b, Cdc16, Cdc20, Cdc20b, Cdc23, Cdc25a, Cdc25b, Cdc25c, Cdc26, Cdc27, Cdc34, Cdc37, Cdc37l1, Cdc40, Cdc42, Cdc42bpb, Cdc42ep1,
Cdc42ep2, Cdc42ep3, Cdc42ep4, Cdc42se1, Cdc42se2, Cdc45, Cdc50a, Cdc5l, Cdc6, Cdc7, Cdc73, Cdca2, Cdca3, Cdca4, Cdca5, Cdca7, Cdca7l, Cdca8, Cdh2, Cdh24, Cdin1, Cdip1, Cdipt, Cdiptos, Cdk1,
Cdk10, Cdk11b, Cdk12, Cdk13, Cdk14, Cdk16, Cdk17, Cdk19, Cdk2, Cdk20, Cdk2ap1, Cdk2ap2, Cdk4, Cdk5, Cdk5r1, Cdk5r2, Cdk5rap1, Cdk5rap2, Cdk5rap3, Cdk6, Cdk7, Cdk8, Cdk9, Cdkal1, Cdkl2,
Cdkl3, Cdkl4, Cdkl5, Cdkn1a, Cdkn1b, Cdkn1c, Cdkn2a, Cdkn2aip, Cdkn2b, Cdkn2c, Cdkn2d, Cdkn3, Cdnf, Cdo1, Cdon, Cdpf1, Cdr2, Cdr2l, Cds2, Cdt1, Cdv3, Cdyl, Cebpa, Cebpb, Cebpd,
Cebpg, Cebpz, Cebpzos, Cecr2, Celf1, Celf2, Celf6, Cemip, Cenatac, Cenpa, Cenpb, Cenpc1, Cenpe, Cenpf, Cenph, Cenpi, Cenpk, Cenpl, Cenpm, Cenpn, Cenpo, Cenpp, Cenpq, Cenps, Cenpt,
Cenpu, Cenpw, Cenpx, Cep104, Cep112, Cep120, Cep128, Cep131, Cep135, Cep152, Cep162, Cep170, Cep19, Cep192, Cep20, Cep250, Cep290, Cep295, Cep350, Cep41, Cep44, Cep55, Cep57, Cep57l1, Cep63,
Cep68, Cep70, Cep72, Cep76, Cep78, Cep83, Cep85, Cep89, Cep95, Cep97, Cept1, Cercam, Cers2, Cers4, Cers5, Cers6, Cert1, Cetn2, Cetn3, Cfap100, Cfap119, Cfap184, Cfap20, Cfap206, Cfap20dc,
Cfap210, Cfap298, Cfap300, Cfap36, Cfap410, Cfap45, Cfap46, Cfap54, Cfap61, Cfap69, Cfap74, Cfap77, Cfap97, Cfdp1, Cfh, Cfl1, Cfl2, Cfp, Cgas, Cggbp1, Cgn, Cgrrf1, Chac1, Chadl, Chaf1a,
Chaf1b, Champ1, Chchd1, Chchd2, Chchd2l2, Chchd3, Chchd4, Chchd5, Chchd6, Chchd7, Chd1, Chd1l, Chd2, Chd3, Chd4, Chd6, Chd7, Chd8, Chd9, Chek1, Chek2, Cherp, Chfr, Chid1, Chka,
Chkb, Chmp1a, Chmp1b2, Chmp2a, Chmp2b, Chmp3, Chmp4b, Chmp5, Chmp6, Chmp7, Chn2, Chordc1, Chp1, Chpf, Chpt1, Chrac1, Chrdl2, Chrng, Chst12, Chst14, Chst15, Chst2, Chsy1, Chtf18, Chtf8,
Chtop, Chuk, Ciao1, Ciao2b, Ciao3, Ciapin1, Ciart, Cib1, Cibar1, Cic, Cilk1, Cilp2, Cinp, Cip2a, Cipc, Cirbp, Cirsr, Cisd1, Cisd2, Cisd3, Cish, Cit, Cited2, Ciz1, Ckap2,
Ckap2l, Ckap5, Cklf, Cks1b, Cks2, Clasp1, Clasrp, Clcc1, Clcn2, Clcn3, Clcn4, Clcn5, Clcn7, Cldn1, Cldn12, Cldn2, Cldnd1, Clec16a, Clec2d, Clhc1, Clic4, Clint1, Clip1, Clip2, Clk1,
Clk2, Clk3, Clk4, Clmp, Cln3, Cln5, Cln6, Cln8, Clns1a, Clock, Clp1, Clpb, Clpp, Clptm1, Clptm1l, Clpx, Clspn, Clta, Cltb, Cltc, Cluh, Clybl, Cmas, Cmbl, Cmc1,
Cmc2, Cmc4, Cmip, Cmpk1, Cmss1, Cmtm4, Cmtm6, Cmtr1, Cmtr2, Cnbd2, Cnbp, Cndp2, Cnep1r1, Cngb1, Cnih1, Cnih2, Cnih4, Cnksr1, Cnksr3, Cnn3, Cnnm2, Cnnm3, Cnnm4, Cnot1, Cnot10,
Cnot11, Cnot12, Cnot2, Cnot3, Cnot4, Cnot6, Cnot6l, Cnot7, Cnot8, Cnot9, Cnp, Cnppd1, Cnpy3, Cnpy4, Cnr1, Cnst, Cntd1, Cntln, Cntnap1, Cntnap5c, Cntrl, Cntrob, Coa3, Coa4, Coa5,
Coa6, Coa7, Coa8, Cobll1, Cog2, Cog3, Cog4, Cog5, Cog6, Cog7, Cog8, Col11a1, Col12a1, Col15a1, Col18a1, Col1a2, Col27a1, Col4a1, Col4a2, Col4a5, Col5a1, Col5a2, Col6a2, Col8a2, Colgalt1,
Commd1, Commd10, Commd1b, Commd2, Commd3, Commd4, Commd5, Commd6, Commd7, Commd8, Commd9, Cop1, Copa, Copb2, Cope, Copg1, Copg2, Cops2, Cops3, Cops4, Cops5, Cops6, Cops7a, Cops7b, Cops8,
Cops9, Coq10b, Coq2, Coq4, Coq5, Coq6, Coq7, Coq8a, Coq9, Coro1c, Coro2a, Coro2b, Coro6, Cotl1, Cox10, Cox11, Cox15, Cox17, Cox18, Cox19, Cox20, Cox4i1, Cox5a, Cox5b, Cox5b-ps,
Cox6a1, Cox6c, Cox7a2, Cox7a2l, Cox7c, Cox8a, Coxfa4, Coxfa4l3, Cpap, Cpd, Cpe, Cpeb2, Cpeb3, Cplane1, Cplane2, Cpne1, Cpne2, Cpne8, Cpox, Cpped1, Cpsf1, Cpsf2, Cpsf3, Cpsf4, Cpsf6,
Cpsf7, Cpt1a, Cpt2, Cptp, Cracd, Cradd, Cramp1, Crat, Crbn, Creb1, Creb3, Creb3l2, Creb5, Crebl2, Crebrf, Crebzf, Creg1, Creld1, Creld2, Crem, Crim1, Crip2, Cript, Crk, Crkl,
Crlf1, Crlf2, Crlf3, Crls1, Crnkl1, Crocc, Crot, Crtap, Crtc1, Crtc2, Cry1, Cry2, Crybg1, Crybg2, Cryl1, Cryz, Cryzl1, Cs, Csde1, Cse1l, Csf1, Csf1r, Csgalnact1, Csgalnact2, Csk,
Csnk1a1, Csnk1d, Csnk1e, Csnk1g1, Csnk1g2, Csnk1g3, Csnk2a1, Csnk2b, Cspg4, Cspg5, Cspp1, Csrnp2, Csrp1, Csrp2, Cst3, Cstad, Cstb, Cstf1, Cstf2, Cstf2t, Cstf3, Ctbp1, Ctbp2, Ctbs, Ctc1,
Ctcf, Ctdp1, Ctdsp1, Ctdsp2, Ctdspl, Ctdspl2, Ctf1, Cth, Ctif, Ctnna1, Ctnna3, Ctnnal1, Ctnnb1, Ctnnbip1, Ctnnbl1, Ctnnd1, Ctps1, Ctps2, Ctr9, Ctsa, Ctsb, Ctsd, Ctsf, Ctsh, Ctsl,
Cttn, Cttnbp2nl, Ctu1, Ctu2, Ctxn1, Ctxn2, Ctxnd1, Cuedc2, Cul1, Cul3, Cul4a, Cul4b, Cul5, Cul7, Cuta, Cutc, Cux1, Cux2, Cuzd1, Cwc15, Cwc22, Cwc25, Cwc27, Cwf19l1, Cwf19l2,
Cx3cr1, Cxcl10, Cxcl12, Cxcr4, Cxxc1, Cxxc4, Cxxc5, Cyb561a3, Cyb561d1, Cyb561d2, Cyb5a, Cyb5b, Cyb5d1, Cyb5d2, Cyb5r1, Cyb5r4, Cybc1, Cyc1, Cycs, Cyhr1, Cyld, Cyp1b1, Cyp20a1, Cyp2u1, Cyp39a1,
Cyp46a1, Cyp4f16, Cyp51, Cyren, Cyrib, Cystm1, Cyth1, Cyth2, Cyth3, Czib, D16Ertd472e, D2hgdh, D3Ertd751e, D5Ertd579e, D630045J12Rik, D7Ertd443e, D930048N14Rik, Daam2, Dab2, Dab2ip, Dact3, Dad1, Dag1, Dagla, Daglb,
Dap, Dap3, Dapk1, Dapk2, Dapk3, Dapp1, Dars1, Dars2, Dazap1, Dazap2, Dbf4, Dbi, Dbil5, Dbn1, Dbnl, Dbp, Dbr1, Dcaf1, Dcaf10, Dcaf11, Dcaf12, Dcaf13, Dcaf15, Dcaf17, Dcaf4,
Dcaf5, Dcaf6, Dcaf7, Dcaf8, Dcakd, Dcbld1, Dcbld2, Dclk1, Dclre1a, Dclre1b, Dclre1c, Dcp1a, Dcp1b, Dcp2, Dcph1, Dcps, Dcstamp, Dctd, Dctn1, Dctn3, Dctn4, Dctn5, Dctn6, Dctpp1, Dcun1d1,
Dcun1d3, Dcun1d4, Dcun1d5, Dcxr, Dda1, Ddah1, Ddb1, Ddb2, Ddhd1, Ddhd2, Ddi2, Ddias, Ddit3, Ddost, Ddr2, Ddrgk1, Ddt, Ddx1, Ddx10, Ddx11, Ddx17, Ddx18, Ddx19a, Ddx20, Ddx21,
Ddx23, Ddx24, Ddx27, Ddx31, Ddx39a, Ddx39b, Ddx3x, Ddx41, Ddx42, Ddx46, Ddx47, Ddx49, Ddx50, Ddx51, Ddx54, Ddx55, Ddx56, Ddx59, Deaf1, Decr2, Dedd, Dedd2, Degs1, Dek, Dele1,
Dennd1a, Dennd3, Dennd4a, Dennd4b, Dennd4c, Dennd6a, Dennd6b, Denr, Depdc1a, Depdc1b, Depdc5, Depdc7, Deptor, Dera, Derl1, Derl2, Derl3, Derpc, Desi1, Desi2, Det1, Dexi, Dffb, Dgat1, Dgat2,
Dgcr8, Dgkd, Dgkg, Dgkh, Dgki, Dgkq, Dgkz, Dglucy, Dguok, Dhcr24, Dhcr7, Dhdds, Dhfr, Dhodh, Dhps, Dhrs1, Dhrs11, Dhrs13, Dhrs2, Dhrs3, Dhrs4, Dhrs7, Dhrs7b, Dhrs7c, Dhx15,
Dhx29, Dhx30, Dhx32, Dhx34, Dhx35, Dhx36, Dhx37, Dhx38, Dhx40, Dhx8, Dhx9, Diablo, Diaph1, Diaph2, Diaph3, Dicer1, Dido1, Dimt1, Dip2a, Dip2b, Dip2c, Dipk1b, Dipk2a, Dis3, Dis3l,
Disp1, Disp2, Dixdc1, Dkc1, Dlc1, Dlg1, Dlgap4, Dlgap5, Dlst, Dlx1, Dlx6, Dmac1, Dmac2, Dmac2l, Dmap1, Dmbx1, Dmc1, Dmp1, Dmrta2, Dmtf1, Dmwd, Dmxl1, Dmxl2, Dna2, Dnaaf1,
Dnaaf10, Dnaaf19, Dnaaf5, Dnah17, Dnah6, Dnai1, Dnai4, Dnai7, Dnaja1, Dnaja2, Dnaja3, Dnajb1, Dnajb11, Dnajb12, Dnajb14, Dnajb4, Dnajb5, Dnajb6, Dnajb9, Dnajc1, Dnajc11, Dnajc13, Dnajc14, Dnajc15, Dnajc16,
Dnajc17, Dnajc19, Dnajc2, Dnajc21, Dnajc22, Dnajc24, Dnajc25, Dnajc27, Dnajc3, Dnajc30, Dnajc4, Dnajc5, Dnajc7, Dnajc8, Dnajc9, Dnal1, Dnal4, Dnali1, Dnase1l1, Dnase2a, Dnlz, Dnm1, Dnm1l, Dnm2, Dnm3,
Dnmt1, Dnmt3a, Dnmt3b, Dnpep, Dnph1, Dnttip1, Dnttip2, Dock1, Dock11, Dock4, Dock5, Dock6, Dock7, Dock8, Dock9, Dohh, Dok2, Dok4, Dok7, Dolk, Dolpp1, Donson, Dop1a, Dop1b, Dot1l,
Dpagt1, Dpcd, Dpf1, Dpf2, Dpf3, Dph1, Dph2, Dph3, Dph5, Dph6, Dpm1, Dpm2, Dpm3, Dpp3, Dpp7, Dpp8, Dpp9, Dpy19l1, Dpy19l3, Dpy19l4, Dpy30, Dpyd, Dpysl2, Dpysl3, Dr1,
Dram1, Dram2, Drap1, Drc10, Drc2, Drc3, Drc5, Drg1, Drg2, Drosha, Dscc1, Dsel, Dsn1, Dst, Dstn, Dstyk, Dtd2, Dtl, Dtnb, Dtnbp1, Dtwd1, Dtwd2, Dtx2, Dtx3, Dtx3l,
Dtx4, Dtymk, Dus1l, Dus2, Dus3l, Dus4l, Dusp1, Dusp10, Dusp11, Dusp12, Dusp13, Dusp14, Dusp16, Dusp18, Dusp2, Dusp22, Dusp23, Dusp28, Dusp4, Dusp5, Dusp6, Dusp7, Dut, Dux, Dvl1,
Dvl3, Dxo, Dym, Dync1h1, Dync1i2, Dync1li1, Dync1li2, Dync2h1, Dynll1, Dynlrb1, Dynlt1, Dynlt2b, Dyrk1a, Dyrk1b, Dyrk2, Dyrk3, Dzank1, Dzip1, Dzip1l, Dzip3, E030018B13Rik, E030030I06Rik, E130208F15Rik, E2f1, E2f2,
E2f3, E2f4, E2f5, E2f6, E2f7, E2f8, E4f1, Eaf1, Eaf2, Eapp, Ears2, Ebag9, Ebf1, Ebf2, Ebf3, Ebp, Ecd, Ece1, Ece2, Ech1, Echdc1, Echs1, Eci1, Eci2, Ecpas,
Ecrg4, Ecsit, Ect2, Eda2r, Edar, Edc3, Edc4, Edem1, Edem2, Edem3, Edf1, Edil3, Edrf1, Eea1, Eed, Eef1a1, Eef1akmt1, Eef1akmt2, Eef1akmt3, Eef1akmt4, Eef1b2, Eef1d, Eef1e1, Eef1g, Eef2,
Eef2kmt, Eefsec, Eeig1, Eeig2, Eepd1, Efcab11, Efcab12, Efcab14, Efcab7, Efcab9, Efemp2, Efhc1, Efhd2, Efl1, Efna1, Efna3, Efnb1, Efnb2, Efr3b, Eftud2, Egln1, Egln2, Egln3, Egr1, Egr2,
Ehbp1, Ehbp1l1, Ehd1, Ehd2, Ehd3, Ehd4, Ehmt1, Eid1, Eid2b, Eif1, Eif1a, Eif1ad, Eif1ax, Eif1b, Eif2a, Eif2ak1, Eif2ak2, Eif2ak3, Eif2ak4, Eif2b1, Eif2b2, Eif2b3, Eif2b4, Eif2b5, Eif2d,
Eif2s1, Eif2s2, Eif2s3x, Eif3a, Eif3b, Eif3d, Eif3e, Eif3f, Eif3g, Eif3h, Eif3j1, Eif3k, Eif3l, Eif3m, Eif4a1, Eif4a2, Eif4a3, Eif4b, Eif4e, Eif4e2, Eif4e3, Eif4ebp2, Eif4enif1, Eif4g1, Eif4g2,
Eif4h, Eif5, Eif5b, Eif6, Elac1, Elac2, Elavl1, Elavl2, Elf1, Elf2, Elf3, Elf4, Elk4, Ell, Ell2, Elmo2, Elmo3, Elmod2, Eln, Eloa, Eloc, Elof1, Elovl1, Elovl4, Elovl5,
Elovl6, Elovl7, Elp1, Elp2, Elp3, Elp4, Elp6, Emb, Emc1, Emc10, Emc2, Emc3, Emc4, Emc6, Emc7, Emc8, Emd, Eme1, Eme2, Emg1, Eml3, Eml4, Eml5, Eml6, Emp1,
Emp2, Emp3, Emsy, Emx2, En1, Enc1, Endog, Endov, Engase, Enkd1, Enkur, Eno2, Enoph1, Enpp3, Enpp4, Entpd1, Entpd5, Entpd6, Entpd7, Entr1, Eny2, Eogt, Ep300, Ep400, Epas1,
Epb41, Epb41l1, Epb41l2, Epb41l3, Epc1, Epc2, Epcam, Epdr1, Epg5, Epha2, Epha7, Ephb2, Ephb3, Ephb6, Ephx1, Epm2aip1, Epn1, Epn2, Epo, Epop, Eprs1, Eps15, Eps15l1, Eral1, Erbb2,
Erbin, Erc1, Ercc2, Ercc3, Ercc4, Ercc5, Ercc6, Ercc6l, Ercc6l2, Ercc8, Erfe, Erg28, Ergic1, Ergic3, Erh, Eri1, Eri2, Eri3, Erich1, Erlec1, Erlin1, Erlin2, Ermp1, Ern1, Ero1a,
Ero1b, Erp29, Erp44, Esam, Esco1, Esco2, Esd, Esf1, Espl1, Esrra, Esyt1, Esyt2, Etaa1, Etf1, Etfa, Etfb, Etfdh, Etfrf1, Etl4, Etnk1, Etnk2, Ets1, Etv4, Etv5, Etv6,
Eva1b, Eva1c, Evc, Evi5, Evi5l, Evl, Ewsr1, Exd1, Exo1, Exo5, Exoc1, Exoc2, Exoc3, Exoc3l, Exoc4, Exoc5, Exoc6, Exoc6b, Exoc7, Exoc8, Exog, Exosc1, Exosc2, Exosc3, Exosc4,
Exosc5, Exosc7, Exosc8, Exosc9, Ext1, Ext2, Extl2, Extl3, Eya1, Eya3, Ezh1, Ezh2, Ezr, Fa2h, Faah, Faap100, Faap20, Faap24, Fabp5, Fadd, Fads1, Fads2, Fads3, Faf1, Faf2,
Fah, Fahd1, Faim, Fam107b, Fam110a, Fam111a, Fam114a1, Fam114a2, Fam117b, Fam120a, Fam120b, Fam120c, Fam133b, Fam135a, Fam13a, Fam13b, Fam149a, Fam149b, Fam161a, Fam161b, Fam162a, Fam167a, Fam168a, Fam168b, Fam171a1,
Fam171a2, Fam174a, Fam174c, Fam193a, Fam193b, Fam204a, Fam20b, Fam20c, Fam216a, Fam219a, Fam219b, Fam220a, Fam221a, Fam222a, Fam222b, Fam227a, Fam227b, Fam228b, Fam229b, Fam234a, Fam234b, Fam241a, Fam32a, Fam3c, Fam43a,
Fam50a, Fam53a, Fam53c, Fam72a, Fam76a, Fam76b, Fam81a, Fam89b, Fam8a1, Fam90a1b, Fam91a1, Fam98a, Fam98b, Fam98c, Fan1, Fanca, Fancb, Fancc, Fancd2, Fancf, Fancg, Fanci, Fancl, Fancm, Fank1,
Far1, Farp1, Farp2, Fars2, Farsa, Fasn, Fastk, Fastkd2, Fastkd3, Fastkd5, Fat1, Fau, Fbf1, Fbh1, Fbl, Fblim1, Fbln1, Fbln2, Fbln7, Fbn1, Fbn2, Fbrsl1, Fbxl12, Fbxl13, Fbxl14,
Fbxl15, Fbxl16, Fbxl17, Fbxl18, Fbxl19, Fbxl20, Fbxl21, Fbxl3, Fbxl5, Fbxl6, Fbxl7, Fbxl8, Fbxl9, Fbxo10, Fbxo11, Fbxo21, Fbxo24, Fbxo25, Fbxo30, Fbxo31, Fbxo32, Fbxo33, Fbxo34, Fbxo36, Fbxo38,
Fbxo42, Fbxo45, Fbxo46, Fbxo47, Fbxo48, Fbxo5, Fbxo7, Fbxo8, Fbxo9, Fbxw11, Fbxw17, Fbxw2, Fbxw5, Fbxw7, Fbxw8, Fbxw9, Fcf1, Fcgrt, Fcho1, Fcho2, Fchsd1, Fchsd2, Fcsk, Fdft1, Fdps,
Fdx1, Fdx2, Fdxacb1, Fdxr, Fech, Fem1a, Fem1b, Fem1c, Fen1, Fermt2, Ferry3, Fes, Fetub, Fez1, Fez2, Fgd1, Fgd2, Fgd4, Fgd6, Fgf2, Fgf9, Fgfr1, Fgfr2, Fgfr3, Fgfrl1,
Fggy, Fh1, Fhip1b, Fhip2a, Fhip2b, Fhl2, Fhl3, Fhl4, Fhod1, Fhod3, Fibp, Ficd, Fig4, Fign, Fignl1, Filip1l, Fip1l1, Fis1, Fitm2, Fiz1, Fkbp10, Fkbp15, Fkbp1a, Fkbp2, Fkbp3,
Fkbp4, Fkbp5, Fkbp7, Fkbp8, Fkbp9, Fktn, Flad1, Flcn, Flii, Flna, Flnb, Flot2, Flrt2, Flrt3, Flt3l, Flvcr1, Flywch1, Fmc1, Fmn1, Fmnl2, Fmnl3, Fmr1, Fn1, Fn3krp, Fnbp1,
Fnbp1l, Fnbp4, Fndc3a, Fndc3b, Fnip1, Fnip2, Fntb, Focad, Fos, Fosb, Fosl2, Foxa3, Foxc1, Foxc2, Foxd2, Foxf1, Foxj1, Foxj2, Foxj3, Foxk1, Foxk2, Foxm1, Foxn2, Foxn3, Foxn4,
Foxo1, Foxo3, Foxo4, Foxo6, Foxp1, Foxp4, Foxred1, Foxred2, Foxs1, Fpgs, Fpgt, Fra10ac1, Frat1, Frat2, Frg1, Frg2f1, Frk, Frmd4a, Frmd5, Frmd6, Frmd8, Frmpd1, Frs2, Frs3, Fryl,
Fscn1, Fsip1, Fstl3, Fth1, Ftl1, Fto, Ftsj1, Ftsj3, Fubp1, Fubp3, Fuca1, Fundc1, Fuom, Fus, Fut10, Fut8, Fuz, Fv1, Fxn, Fxr1, Fxr2, Fyn, Fyttd1, Fzd1, Fzd2,
Fzd3, Fzd4, Fzd5, Fzd6, Fzd7, Fzr1, G2e3, G3bp1, G3bp2, G6pc3, G6pdx, Gaa, Gab1, Gab2, Gabpa, Gabpb1, Gabpb2, Gadd45a, Gadd45b, Gadd45g, Gak, Galc, Gale, Galk1, Galk2,
Galm, Galns, Galnt1, Galnt10, Galnt11, Galnt17, Galnt18, Galnt2, Galnt4, Galr3, Galt, Gamt, Gan, Ganab, Ganc, Gapdh, Gapvd1, Gar1, Garem1, Garem2, Garin4, Garin5a, Garnl3, Garre1, Gars1,
Gart, Gas1, Gas2, Gas2l1, Gas2l3, Gas7, Gask1b, Gata1, Gata2, Gata3, Gata4, Gata6, Gatad2a, Gatad2b, Gatb, Gatc, Gatd1, Gatd3a, Gatm, Gba2, Gbe1, Gbf1, Gbx2, Gcat, Gcc1,
Gcdh, Gcfc2, Gch1, Gchfr, Gclm, Gcn1, Gcnt1, Gcnt4, Gcsh, Gda, Gde1, Gdf5, Gdf9, Gdi2, Gdpd5, Gdpgp1, Gem, Gemin2, Gemin4, Gemin6, Gemin7, Gemin8, Gen1, Get4, Gfer,
Gfi1b, Gfm1, Gfm2, Gfod1, Gfod2, Gfpt1, Gfpt2, Gfus, Gga1, Gga2, Gga3, Ggact, Ggct, Ggn, Ggnbp1, Ggnbp2, Ggps1, Ggta1, Ghitm, Ghr, Gid4, Gid8, Gigyf2, Gin1, Ginm1,
Gins1, Gins2, Gins3, Gins4, Gipc1, Git1, Git2, Gja4, Gjb2, Gjc1, Gk, Gk5, Gla, Glb1l, Glcci1, Glce, Gle1, Glg1, Gli1, Gli2, Gli3, Glipr1, Glipr2, Glis1, Glis2,
Glis3, Glmn, Glmp, Glo1, Glod4, Glra1, Glrx2, Glrx5, Gls, Gls2, Glt28d2, Glt8d1, Glt8d2, Gltp, Glud1, Glul, Glyr1, Gm10382, Gm10549, Gm10643, Gm10644, Gm10699, Gm10715, Gm10717, Gm10718,
Gm10719, Gm10720, Gm10722, Gm10778, Gm10840, Gm10941, Gm11168, Gm11175, Gm11992, Gm12258, Gm13889, Gm14401, Gm16253, Gm17349, Gm19426, Gm20390, Gm20422, Gm20431, Gm20449, Gm20458, Gm20503, Gm20517, Gm20695, Gm20696, Gm20708,
Gm20715, Gm21738, Gm21974, Gm21981, Gm21985, Gm21992, Gm26920, Gm26938, Gm27021, Gm27029, Gm28036, Gm28041, Gm28042, Gm28043, Gm28047, Gm28051, Gm28778, Gm29394, Gm29427, Gm29609, Gm2a, Gm3604, Gm3625, Gm37240, Gm37988,
Gm42688, Gm42791, Gm42878, Gm42957, Gm43552, Gm43738, Gm4861, Gm5113, Gm5141, Gm527, Gm5447, Gm5464, Gm5468, Gm5475, Gm5617, Gm6034, Gm6658, Gm6899, Gm7008, Gm8113, Gm9776, Gm9903, Gm9922, Gm9949, Gm9955,
Gm9958, Gmcl1, Gmds, Gmeb1, Gmeb2, Gmfb, Gmfg, Gmnn, Gmppa, Gmpr2, Gmps, Gna11, Gna12, Gna13, Gnai2, Gnai3, Gnao1, Gnaq, Gnas, Gnaz, Gnb1, Gnb1l, Gnb2, Gne, Gng12
